# glycosphingolipid metabolic process

Organism: Homo sapiens
Source: Harmonizome dataset GO Biological Process Annotations 2023
Set type: biological process
Association: gene-biological process associations from curated gene annotations
Measurement: association by literature curation

The chemical reactions and pathways involving glycosphingolipids, any compound with residues of sphingoid and at least one monosaccharide. (Gene Ontology, GO_0006687)

Genes (33):
NEU3, CPTP, ST6GALNAC3, B3GALNT1, FUT9, GBA3, CERK, GLA, LARGE1, FUT6, SMPD1, SUMF1, ST3GAL5, NEU2, GLTP, GALC, GM2A, B4GALT6, ENPP7, GLB1, ST8SIA1, ABCA2, A4GALT, ST8SIA5, TM9SF2,
UGT8, ST6GALNAC6, ST8SIA3, ST6GALNAC5, GBA2, B4GALNT1, CLN6, UGCG

Link: http://amigo.geneontology.org/amigo/term/GO_0006687
